Organism: Homo sapiens
Source: Harmonizome dataset GWASdb SNP-Phenotype Associations
Set type: phenotype
Association: gene-phenotype associations by manual GWAS curation
Measurement: genetic association by data aggregation from genome-wide association and other genetic association studies

Genes (4):
TAFA1 PPARD CCDC102A MAGI1

Gene set: cataract
Partial or complete opacity of the crystalline lens of one or both eyes that decreases visual acuity and eventually results in blindness. Some cataracts appear in infancy or in childhood, but most develop in older individuals. (Sternberg Diagnostic Surgical Pathology, 3rd ed.). Partial or complete opacity of the crystalline lens of one or both eyes that decreases visual acuity and eventually results in blindness. Some cataracts appear in infancy or in childhood, but most develop in older individuals. (Sternberg Diagnostic Surgical Pathology, 3rd ed.)|Partial or complete opacity on or in the lens or capsule of one or both eyes, impairing vision or causing blindness. The many kinds of cataract are classified by their morphology (size, shape, location) or etiology (cause and time of occurrence). (Dorland, 27th ed) (Experimental Factor Ontology, EFO_0001059)
Link: http://jjwanglab.org/gwasdb/gwasdb2/gwasdb2/go_trait/HP:0000518
